GO term: hydroxypyruvate isomerase activity
Species: Xenopus tropicalis
Database: Gene Ontology annotations
Description: Catalysis of the reaction: 3-hydroxypyruvate = 2-hydroxy-3-oxopropanoate.
Identifier: GO:0008903
Parent terms: is a intramolecular oxidoreductase activity, interconverting aldoses and ketoses
Aspect: molecular function
Evidence codes: IBA biological aspect of ancestor; IEA electronic annotation

Genes annotated directly (1):
- hyi (hydroxypyruvate isomerase (putative)): enables, IEA; IBA
